# midline defect of the nose

Organism: Homo sapiens
Source: Harmonizome dataset HPO Gene-Disease Associations
Set type: phenotype
Association: gene-phenotype associations by mapping disease genes to disease phenotypes
Measurement: association by data aggregation

This term groups together three conditions that presumably represent different degrees of severity of a midline defect of the nose or nasal tip. (Human Phenotype Ontology, HP_0004122)

Genes (14):
FRAS1, FREM2, ALX4, PTCH1, EFNB1, CCNQ, TBX4, GRIP1, HYLS1, FREM1, NF1, BCOR, TBX2, ZSWIM6

Link: http://compbio.charite.de/hpoweb/showterm?id=HP:0004122
